Transcription factor: FOXA1 (forkhead box A1)
Species: Homo sapiens
Database: ChEA3 tissue library, skin
Content: genes co-expressed with the factor in samples of this tissue

Co-expressed genes (300):
CLDN7, GAS2L2, SLC25A47P1, SLC44A4, ST6GALNAC1, WNT9A, GPX2, TMPRSS4, ZMYND15, B3GNT5, CYMP, CCL3L3, PRR15, CCL3L1, ARL14, PAX9, MMP28, TSPAN1, CLDN4, IL33R, MISP, CTSH, NKX2-1, NKX2-8, HBEGF,
WFDC2, PHGR1, USP43, GALNT3, ALPP, PGBDF, IRGC, GPRC5C, ALPG, SEMA4B, LRRC8A, TRBV6-9, NEURL3, FAM187B2P, VEGFA, RASSF6, C1orf116, MEIOSIN, IFNL1, ELF3, RASSF10, IGKV1OR2-2, LLNLR-271C9.1, KCNQ1, KRT19,
CXCL16, DSG2, PLAAT2, IFNL3, TNFRSF10A, LELP1, IFNL2, DUOX2, AC013268.3, UGT1A6, DOK7, MYO5C, TNFRSF21, CTC-479C5.6, JPH1, PCDHAC2, FBP1, PLXNA2, MUC16, MET, P2RY2, TJP3, RP11-95M15.2, CDH26, ERRFI1,
CELSR1, PLS1, LAMB3, ARTN, UPK3B, TMCC3, AC069513.1, RP11-344A7.1, BAIAP2L1, ST14, GCLC, FERMT1, CEBPE, MICAL2, JOSD1, PTP4A1, IRF6, EDARADD, KCNK1, PROSER2, RAD51AP2, EPCAM, XPR1, SMOX, RNF128,
CPD, CRIP1P3, MRPL42P4, CEACAM6, TACSTD2, CARD11, CDC50B, SPDEF, CLTRN, CXCL17, TSPAN15, PMAIP1, LAMC2, LCN1P1, BMAL2, FGF19, KCTD11, HAS3, NCF2, EGFR, KDM6B, NCOA7, RP3-431A14.4, ITGA6, MMP13,
CTAGE15, ITGA3, ITGA2, EYA2, IFNB1, TRBV6-8, B3GNT3, DNAJB3P, RHPN2, DUSP5, NDRG1, PKP2, UPP1, SERP1, VAV2, VWA5B2, CMTM4, IGFL1P1, MCL1, IER3, MYH16, KRT87P, FAM120A, HS3ST1, TRIM31,
RIOK3, ATP5MC1P6, CEACAM5, AREG, GNAT1, SEL1L3, RP11-342M1.7, CDCP1, PTGS2, JAG1, FLNB, RBBP8, CACNG6, ALDH1A3, GALNT12, STK39, SFTA3, AC112229.1, IL1RN, RP11-402P6.9, EHF, ARFGEF3, RP11-382A18.3, DMRTA2, SSH3,
RP1-4G17.5, ENTPD3, CORO2A, NHERF1, SLC4A11, RP11-250H24.2, NET1, MUC1, TMC4, KPNA7, KRT7, GATA6, BMP2, GJB4, GPR39, FAR1, KIAA0040, SYT7, AC005077.14, SNCG, OR8R1P, EHD4, GALNT5, RNF145, GARIN4,
SERPINB2, PMEPA1, CDS1, UGT1A3, CRYBB3, ADAM8, TRBV7-7, TNFAIP3, XPOT, PLEKHG3, RP11-603B24.6, F11R, MST1R, DMRT2, UGT1A5, TGFA, TSC22D1, RPS6KA1, OR2C3, ZNF861P, CLCN1, ZBTB45P2, AKR1C2, ITGB6, PRNP,
HS3ST2, SMURF1, RP11-365P13.6, SRD5A3P1, LNX2, UGT1A4, OR7E103P, ADGRF1, LIPG, TRAF4, SRMS, TPD52, ATF3, PPP1R15A, WNT10A, TOP1, TPSP2, KRT16P2, TCEA1, ABHD3, BNC1, CERS6, DDIT4, STXBP2, AC006262.11,
VGLL2, TSLP, TNK1, AC114812.10, PPP4R4, AP1S3, SLC38A1, NECTIN1, EPHA2, CD70, PHEX, SPINT1, HSPA5, CDH3, HES1, LSR, TBC1D3P7, RP11-432M8.8, LRRC8C, AC234582.1, AGR2, TICAM1, CTD-2649C14.1, PTHLH, MUC4,
CAMSAP2, RP13-766D20.1, DUOXA2, KRT8, MPZL2, FOSL1, RBM11, F3, TMC7, BHLHE40, RP11-666O2.4, KCNA10, MAP3K9, CYP1A1, HLA-K, PITPNM1, FOXA2, ERLN, UMODL1, SPINK4, NLRP3P1, EFNB1, KLK4, ZXDB, SLITRK6
